# GAP43

Organism: Homo sapiens
Source: miEAA, NPInter mature

microRNAs (17):
hsa-miR-1253, hsa-miR-1286, hsa-miR-149-3p, hsa-miR-185-3p, hsa-miR-1972, hsa-miR-24-2-5p, hsa-miR-3155a, hsa-miR-3160-3p, hsa-miR-3162-5p, hsa-miR-3202, hsa-miR-365a-3p, hsa-miR-4251, hsa-miR-4306, hsa-miR-484, hsa-miR-491-3p, hsa-miR-759, hsa-miR-92a-2-5p
